# positive regulation of high voltage-gated calcium channel activity (GO:1901843)

Organism: Mus musculus
Source: miEAA, GO Annotations indirect mature

microRNAs (7):
mmu-miR-15a-5p, mmu-miR-17-5p, mmu-miR-301b-3p, mmu-miR-344d-3p, mmu-miR-344e-3p, mmu-miR-410-3p, mmu-miR-669f-3p
